BRPF1 human tf ARCHS4 coexpression
Homo sapiens, Enrichr library ARCHS4 TFs Coexp

Set type: genes whose expression correlates most with the named gene across public RNA-seq samples
Resource: http://amp.pharm.mssm.edu/archs4

Genes (299):
GIGYF1, FBRS, BRD2, POM121, TKT, NOP53, POM121C, GAB2, ILF3, RPS6KA4, DAZAP1, SF3A1, ARHGEF2, MYO1G, RAB35, DHX38, GAK, MGAT1, EP300, SPINDOC, MED12, UPF1, PES1, TMEM250, FLNA,
MAFG, CIZ1, SRRM2, HCFC1, FMNL1, TMEM102, GEMIN5, PLEKHM2, PKN1, ERF, PACS1, SH3BP5L, RPS2, CNOT3, SH3BP1, SENP3, SMCR8, KLF13, CMTR1, SART1, AMBRA1, MAN2C1, CABIN1, NOP9, ATXN2L,
TRIM28, EML3, CPSF7, MTA2, TYK2, IPO4, OGFR, AP5B1, FUS, DNMT1, NUFIP2, MAN2B1, UNC13D, DOCK2, UBR4, AXIN1, CHERP, ATXN7L3, CCAR2, PRPF19, CLUH, LMNB2, MED15, CLASRP, SMPD4,
ANAPC2, MAML1, MAPKAPK2, GRK2, LMNB1, INPPL1, DGKZ, MAP3K3, BRD1, NUP188, NEURL4, HMGXB3, DCAF15, DNM2, FZR1, VASP, H1-8, GOLGA2P7, TUBBP5, MADD, KDM5C, KLF16, PLAGL2, CSK, GGA3,
DUS1L, RCC2, CENPF, POLD1, USF2, EIF4G1, EBLN1, RPTOR, MEPCE, SMG5, SAP130, FURIN, PIK3CD, ACIN1, MOS, MAZ, ARHGAP4, RALY, MYH9, TENT4A, ATG2A, U2AF2, BLTP2, WDR5, TATDN2,
ADCY7, SUN2, SUPT6H, RAVER1, NUP153, KDM1B, GRK6, CRTC2, ZNF777, PLCB2, PBX2, FAM78A, CHST11, NUP210, PPRC1, PRRC2A, H1-10, CBX4, WDR81, UBTF, NELFB, EIF3B, KHSRP, ZAR1L, FLII,
ASXL1, ARHGDIA, DENND4B, SBNO2, ZNF598, HDGF, PCBP1, UNKL, SETD1A, PPP1R12C, PHF19, ARHGAP45, AKAP17A, THOP1, FBXL19, DIDO1, SEPTIN9, SBF1, SCAF1, PPP1R9B, PPM1F, IRAK1, REXO1, ATXN1L, CPSF1,
ATF4, PPAN, RELT, MRTFA, SRCAP, MCL1, PCNX3, WDTC1, RTN4R, TWNK, MACROH2A1, PPP1R18, PABPC4, MCM3AP, HNRNPL, CLCN7, AP5Z1, TRAF7, FHOD1, PRMT2IP, UBP1, DIAPH1, SZRD1, PRPF8, TACC3,
NDOR1, DDX54, SETD1B, NACC1, PPAN-P2RY11, E2F4, TRAPPC10, BAZ2A, ELL, STK40, PREX1, AP1B1, DOT1L, SMARCD2, KMT2B, ATAD3A, TMEM259, NOP14, KMT2D, USP19, MOGS, MYO9B, CHAF1A, PIEZO1, ZNF865,
CTDP1, TICRR, EZHIP, GNB2, TRRAP, ADCY3, INTS1, ABCC1, SEC16A, CDK12, CCDC71, RTEL1, LRCH4, GTPBP1, LDB1, NRIP1, HNRNPAB, SNRNP70, RNF40, MCM2, KCNAB2, DLST, PARVG, APH1A, ZNF646,
MED25, WRNIP1, ZNF316, RECQL4, HASPIN, IMPDH1, KDM2A, TET3, ARHGAP30, NOC2L, MSN, RAPGEF1, GNAI2, MYBL2, GCN1, EDC4, NRROS, SRRT, ZNF282, HIRA, INCENP, POLG, EEF2, CAD, YBX1,
AKT1, CSNK1G2, TLN1, STRN4, GMIP, USP36, ATP13A1, TRABD, CHD4, PIM3, TAOK2, MYBBP1A, HNRNPUL1, GATAD2A, XAB2, TGFB1, DHX37, VARS1, SF1, RAB5C, RP11-6B6.3, KPNA7, RPS6KA1, PTBP1
